ZFP92 (ZFP92 zinc finger protein)
Homo sapiens, ChEA3 tissue library, osteoblast

Content: genes co-expressed with the factor in samples of this tissue

Co-expressed genes (300):
AADAC B4GALNT1 ADAM23 LYN DPYS L3MBTL3 GTF2E1 EI24 PCGF7P DBX1 PCDH17 PNMA6A ARSH KB-1125A3.13 GCNT4 ACTG2 HSPB8 ABCB1 ATP8A2 CDH8 RP11-338C15.2 STIP1P3 SIGLEC18P RP11-440D17.5 PPFIA3
B3GNT2 WNT3 CLUHP10 TSPAN12 HSF2BP KIF17 KLHDC8B PTK2 ADAMTS12 DKK3 AADACP1 RP11-15P13.1 LRRC7 FBLIM1 MORF4L2 INPP5A AC010731.4 NKIRAS2 EIF4A2P1 APBA2 PAPOLB GJA4 YRDC RP11-346D6.4 SDK2
BCL11A SCG2 DESI1 RPP25 FOXS1 AKIRIN1 CDKN2AIP FBXO41 AP1B1P2 RP11-136H13.2 RP11-185H22.1 RP11-811I15.1 RPL31P1 TRBJ2-7 OR4A48P SMCO1 NKRF PANX2 SYT3 CD93 AC009237.17 AC009238.7 M6PR NREP DNAJA4
ATP6V1G1 JADE3 RP11-160N1.8 CHORDC1 RP11-231I13.2 CCDC81 PIEZO1P1 FLT1 RP11-758I14.2 STOX2 GIPC2 UGT2A2 PEDS1-UBE2V1 RP11-34H11.6 CASP7 TEAD3 PACC1 POLR3D CDHR1 LIMD2 PPIAP26 RP11-198M15.1 VIPR1 NOVA1 GPR15
RP11-510I6.3 NRK ARL8A THSD7B PLEKHB2 FASTKD5 FZD9 STARD4 PTPN1 CCNE1 TLR2 FAM174B RPL17P12 CENPVL1 RP11-141O19.1 CCNJL SLMAP ZNF286B KRT79 SERPINB2 P2RY1 RP11-278I4.1 B3GNTL1P1 RP11-320J16.1 TTC29
DYNC1LI1 IFNL3P1 SH2D5 IGF2BP3 ATP5MF-PTCD1 NEXN OR5K1 ADAM19 HGD EMCN BAG3 ADCY5 CTPS1 CHCHD2P3 TMEM51 ALDOB LONRF3 BEND7P1 ANOS1 TRIM5 UFSP1 CTB-161J7.1 ZNF711 KLHL38 DNAJB6
FRMD4A SOD1P3 AFAP1L1 RNF113A FAR2 RPL23AP49 LAPTM4B RP11-295P22.4 GRIA4 AJAP1 OR52I2 ICAM1 HTATIP2 LSM11 MARS2 LCP1 SLC35C1 TPRA1 TM4SF19 TSLP CH507-9B2.1 LGI3 UBASH3B ST7 RPS17P13
DEGS1 COL4A1 RASGRP1 ARHGEF7 PCDHB3 TNFRSF10A PCDHA10 BRPF3 COXFA4L3 ITM2A PACSIN3 PHF23 PPP1R18 JPH2 AP1S1 PCDH7 IL36RN RGS7 RPL17-C18orf32 TSPAN7 SLC16A13 GRIK2 RP11-107K17.2 AP1S2 AC073387.2
RHOJ ADAMDEC1 SHH CSTB LRRN3 SLC45A2 EBF4 CTD-2290C23.2 SIGLEC9 SEZ6L2 CNTN5 B3GNT5 MGAM MCAM RP11-511I11.1 SLC24A3 DUSP26 SMIM10L2B AC064853.3 PNLIPRP3 DCDC2C CTC-429P9.4 RPS12P18 RP11-64B16.2 RP11-666O2.5
GBGT1 MUC7 PELO SUSD1 SCAMP5 DUX4L26 RXFP3 GUCA1C MLLT11 H3C4 RPL21P33 RP11-552J9.9 NAP1L5 KCNA3 USP27X COQ10B TP53BP2 NALF2 PARD6G HYAL2 PRDX1 DAPK3 CACNG7 C3orf85 SCRN1
TRAC SYT16 TACSTD2 B4GALT3 LYVE1 LRRC3 GABRR2 ADORA2A TBC1D7 RND3 ACHE SMCO3 SRPK1 SLC16A14 DDA1 ZDHHC18 CSRP2 BCDIN3D RP11-529A4.4 SOX17 RSL24D1P9 AC008686.1 IL36B RMDN3 GNA12
INTS15 CNOT4P1 RP11-419M24.4 OR4A16 VASP RAP1GAP GJA8 NXNP1 NECAP2 RPL29P33 ATP6V0E1 AC009518.2 COL4A2 DTX1 CTD-2049O17.1 RP11-210L7.1 AC063979.1 ALG1L14P APOOP4 ARF4P4 ASH2LP1 B4GALNT2P1 BNIP3P23 CCNHP1 CFTRP1
